# DLAT

Organism: Homo sapiens
Source: Harmonizome dataset NURSA Protein-Protein Interactions
Set type: interacting protein
Association: protein-protein associations by co-occurrence of proteins in complexes recovered using IP-MS
Measurement: protein complex by immuno-precipitation followed by mass spectrometry

dihydrolipoamide S-acetyltransferase. This gene encodes component E2 of the multi-enzyme pyruvate dehydrogenase complex (PDC). PDC resides in the inner mitochondrial membrane and catalyzes the conversion of pyruvate to acetyl coenzyme A. The protein product of this gene, dihydrolipoamide acetyltransferase, accepts acetyl groups formed by the oxidative decarboxylation of pyruvate and transfers them to coenzyme A. Dihydrolipoamide acetyltransferase is the antigen for antimitochondrial antibodies. These autoantibodies are present in nearly 95% of patients with the autoimmune liver disease primary biliary cirrhosis (PBC). In PBC, activated T lymphocytes attack and destroy epithelial cells in the bile duct where this protein is abnormally distributed and overexpressed. PBC enventually leads to cirrhosis and liver failure. Mutations in this gene are also a cause of pyruvate dehydrogenase E2 deficiency which causes primary lactic acidosis in infancy and early childhood.[provided by RefSeq, Oct 2009] (NCBI Entrez Gene Database, 1737)

Genes (4):
DLD OGDH PDHA1 PDHB

Link: http://www.ncbi.nlm.nih.gov/gene/1737
